Organism: Drosophila melanogaster
Source: FlyBase gene groups

Members (2):
- gNacalpha
- Nacalpha (Nascent polypeptide associated complex protein alpha subunit)

Gene group: Nascent polypeptide-associated complex alpha subunits (NACA)
Identifier: FBgg0001787
Parent terms: subgroup of Nascent polypeptide-associated complex subunits (NACS)
